Organism: Schizosaccharomyces pombe
Source: PomBase single-locus phenotype annotations

Genes whose perturbation gives this phenotype (1):
- sle1 (protein sle1): sle1delta (deletion, microscopy) PMID:22869600; sle1delta1-296 (partial_amino_acid_deletion, Not assayed or wild type, microscopy) PMID:22869600

Phenotype: short eisosome filament
A physical cellular phenotype observed in the vegetative growth phase of the life cycle in which the eisosome filament is shorter than normal.
Identifier: FYPO:0001777
Synonyms: decreased eisosome filament length; short eisosome filament during vegetative growth; short linear eisosomes
Parent terms: is a abnormal eisosome morphology
